Gene set: Stereocilia coupling link
Species: Homo sapiens
Database: Enrichr library Jensen COMPARTMENTS
Set type: proteins located in a subcellular compartment
Resource: http://compartments.jensenlab.org/

Genes (11):
- CDH23 (cadherin related 23)
- PDZD7 (PDZ domain containing 7)
- MYO7B (myosin VIIB)
- ANKS4B (ankyrin repeat and sterile alpha motif domain containing 4B)
- CDHR2 (cadherin related family member 2)
- USH2A (usherin)
- ELN (elastin)
- USH1C (USH1 protein network component harmonin)
- PCDH15 (protocadherin related 15)
- WHRN (whirlin)
- MYO7A (myosin VIIA)
